Organism: Homo sapiens
Source: CellMarker 2.0
Tissue: Fetal liver
Condition: normal

Marker genes (4):
- CCR2 (C-C motif chemokine receptor 2): experiment (PMID 32690901)
- HLA-DRA (major histocompatibility complex, class II, DR alpha): experiment (PMID 32690901)
- THBD (thrombomodulin): reported as CD141; experiment (PMID 35019940)
- CD1C (CD1c molecule): experiment (PMID 35019940)

Cell type: Dendritic cell, Fetal liver
Cell Ontology: CL:0000451
Papers: Comparative analysis of cell lineage differentiation during hepatogenesis in humans and mice at the single-cell transcriptome level. Cell research 2020 (PMID 32690901) | CD116+ fetal precursors migrate to the perinatal lung and give rise to human alveolar macrophages. The Journal of experimental medicine 2022 (PMID 35019940)
